cellular modified amino acid metabolic process
Homo sapiens, Harmonizome dataset GO Biological Process Annotations 2015

The chemical reactions and pathways involving compounds derived from amino acids, organic acids containing one or more amino substituents. (Gene Ontology, GO_0006575)

Link: http://amigo.geneontology.org/amigo/term/GO:0006575
Set type: biological process

Genes (190):
MRI1 MTHFD1 GSTK1 FOLR1 MAT1A CPS1 AFMID GSTA4 STAT5A SERINC3 P4HA2 GOT2 PLAAT3 PDZD11 GSS PLOD1 OCLN P4HA1 GCH1 SULT1B1 SLC5A6 IDO1 GLRX2 GHR PRDX4
MMUT GCLC GGTLC1 KYAT1 PLA2G2D GSTM3 AASDHPPT P4HB DUOX1 HAGH GART DHPS GAMT SLC25A16 GGCT GGT6 DHFR TG PADI4 CTNS MGST1 DNMT3A ERO1B FOXE1 OTC
NOX4 DDAH2 DDAH1 GSTA1 DIO2 PNKD DUOX2 MTRR AHCYL1 ALDH1L2 GNMT PADI6 GSR ABHD12 LPCAT3 ALDH18A1 PLSCR1 PIPOX VNN2 GGTLC2 MTHFD2L AHCY DHFR2 PPCDC PLA2G4F
FOLH1 KYAT3 BHMT SLC5A5 GLO1 GSTA3 MGST2 PLA1A STAT5B PRODH MTHFD1L GGT1 TPO ALDH4A1 DNMT3B DIO3 SLC6A8 SERINC5 PLA2G1B HOGA1 MTHFD2 GSTZ1 SHMT2 APIP DIO1
GATM PLA2G4A IYD GGACT EGLN1 GSTT1 CHDH COASY PCYOX1L KYNU PLA2G2A DPEP1 GSTM2 G6PD PPCS GSTP1 MBOAT1 SLC19A1 SEPHS2 IDH1 ETHE1 OPLAH GSTA2 SERINC1 PADI1
PADI2 GPX1 NAT8 PLA2G5 CKB LPCAT4 GGT7 CRTAP PLA2G2E EGLN3 TDO2 FASN BHMT2 PLA2G4E KMO ALDH7A1 AHCYL2 PANK2 PLA2G4D PTDSS1 PLA2G12A TYMS CKM PLA2G2F CTH
ATIC ALDH5A1 SLC25A32 ERO1A PTDSS2 MAT2A SHMT1 SLC27A1 SLC46A1 AADAT ALDH1L1 CNDP2 SERINC2 GCNT4 PLA2G10 GPX4 GCLM GSTM4 CRYM IDO2 GSTA5 MAT2B MTHFR EGLN2 MED1
CKMT2 HTT SOD1 VNN1 PANK1 ASS1 FPGS SOD2 GGT5 CPQ GSTM1 GSTM5 PCYOX1 FTCD PADI3
